# corticotropin-releasing hormone activity

Organism: Xenopus tropicalis
Source: Gene Ontology annotations
Aspect: molecular function
Evidence codes: IBA biological aspect of ancestor

The action characteristic of corticotropin-releasing hormone (CRH), any of a number of peptides released by the mammalian hypothalamus into the hypophyseal-portal circulation in response to neural and/or chemical stimuli. Upon receptor binding, CRH increases the rate of corticotropin secretion by the anterior pituitary.

Genes annotated directly (2):
- crh (corticotropin releasing hormone): enables, IBA
- crh.2 (corticotropin releasing hormone gene 2): enables, IBA

Identifier: GO:0017045
Synonyms: adrenocorticotropin-releasing hormone
Parent terms: is a hormone activity
